Organism: Homo sapiens
Source: miEAA, miRTarBase mature

microRNAs (1):
- hsa-miR-218-5p

microRNA set: DOK1
